Gene list: Clear-cell metastatic renal cell carcinoma
Species: Homo sapiens
Database: Enrichr library DisGeNET
Set type: genes associated with a disease
Resource: https://www.disgenet.org

Genes (141):
- ABCB1 (ATP binding cassette subfamily B member 1)
- ABCC2 (ATP binding cassette subfamily C member 2)
- ACAT1 (acetyl-CoA acetyltransferase 1)
- ACKR3 (atypical chemokine receptor 3)
- ACTN4 (actinin alpha 4)
- ADIPOR1 (adiponectin receptor 1)
- AHR (aryl hydrocarbon receptor)
- AKT1 (AKT serine/threonine kinase 1)
- ANGPT2 (angiopoietin 2)
- ANKRD37 (ankyrin repeat domain 37)
- ANXA2 (annexin A2)
- APOBEC3B (apolipoprotein B mRNA editing enzyme catalytic subunit 3B)
- BAP1 (BRCA1 associated deubiquitinase 1)
- BCCIP (BRCA2 and CDKN1A interacting protein)
- BCL2 (BCL2 apoptosis regulator)
- CA9 (carbonic anhydrase 9)
- CASP3 (caspase 3)
- CBLL2 (Cbl proto-oncogene like 2)
- CCND1 (cyclin D1)
- CD34 (CD34 molecule)
- CD70 (CD70 molecule)
- CD82 (CD82 molecule)
- CHI3L1 (chitinase 3 like 1)
- CIP2A (cellular inhibitor of PP2A)
- CUL2 (cullin 2)
- CXCR4 (C-X-C motif chemokine receptor 4)
- DAG1 (dystroglycan 1)
- DCTN6 (dynactin subunit 6)
- DNMT1 (DNA methyltransferase 1)
- DNMT3A (DNA methyltransferase 3 alpha)
- DOK4 (docking protein 4)
- EPCAM (epithelial cell adhesion molecule)
- EPHA2 (EPH receptor A2)
- EPO (erythropoietin)
- ERBB2 (erb-b2 receptor tyrosine kinase 2)
- ERBB3 (erb-b2 receptor tyrosine kinase 3)
- ERBB4 (erb-b2 receptor tyrosine kinase 4)
- FHIT (fragile histidine triad diadenosine triphosphatase)
- FLT4 (fms related receptor tyrosine kinase 4)
- FN1 (fibronectin 1)
- GATA5 (GATA binding protein 5)
- GGT1 (gamma-glutamyltransferase 1)
- GGT2P (gamma-glutamyltransferase 2, pseudogene)
- GGTLC3 (gamma-glutamyltransferase light chain family member 3)
- GGTLC4P (gamma-glutamyltransferase light chain 4 pseudogene)
- GGTLC5P (gamma-glutamyltransferase light chain 5 pseudogene)
- HIF1A (hypoxia inducible factor 1 subunit alpha)
- HILPDA (hypoxia inducible lipid droplet associated)
- HMMR (hyaluronan mediated motility receptor)
- HNF4A (hepatocyte nuclear factor 4 alpha)
- HNRNPK (heterogeneous nuclear ribonucleoprotein K)
- HPGDS (hematopoietic prostaglandin D synthase)
- HYAL1 (hyaluronidase 1)
- HYAL2 (hyaluronidase 2)
- HYAL4 (hyaluronidase 4)
- IARS1 (isoleucyl-tRNA synthetase 1)
- IDO1 (indoleamine 2,3-dioxygenase 1)
- IFI27 (interferon alpha inducible protein 27)
- IL13RA2 (interleukin 13 receptor subunit alpha 2)
- IL2 (interleukin 2)
- INSR (insulin receptor)
- JADE1 (jade family PHD finger 1)
- KDM6A (lysine demethylase 6A)
- KHK (ketohexokinase)
- KIT (KIT proto-oncogene, receptor tyrosine kinase)
- KLK1 (kallikrein 1)
- KLK6 (kallikrein related peptidase 6)
- KLK7 (kallikrein related peptidase 7)
- KRT19 (keratin 19)
- LAT (linker for activation of T cells)
- MAP3K8 (mitogen-activated protein kinase kinase kinase 8)
- MIR10B (microRNA 10b)
- MIR129-2 (microRNA 129-2)
- MIR130B (microRNA 130b)
- MIR139 (microRNA 139)
- MIR141 (microRNA 141)
- MIR199B (microRNA 199b)
- MIR203A (microRNA 203a)
- MIR224 (microRNA 224)
- MIR34A (microRNA 34a)
- MIR378A (microRNA 378a)
- MIR629 (microRNA 629)
- MIR646 (microRNA 646)
- MTOR (mechanistic target of rapamycin kinase)
- MUL1 (mitochondrial E3 ubiquitin protein ligase 1)
- NDRG2 (NDRG family member 2)
- NNMT (nicotinamide N-methyltransferase)
- NOB1 (NIN1 (RPN12) binding protein 1 homolog)
- NOX4 (NADPH oxidase 4)
- PBRM1 (polybromo 1)
- PIWIL1 (piwi like RNA-mediated gene silencing 1)
- PIWIL4 (piwi like RNA-mediated gene silencing 4)
- PLIN2 (perilipin 2)
- PRCC (proline rich mitotic checkpoint control factor)
- PRKCE (protein kinase C epsilon)
- PRKN (parkin RBR E3 ubiquitin protein ligase)
- PSMD9 (proteasome 26S subunit, non-ATPase 9)
- PTEN (phosphatase and tensin homolog)
- PTHLH (parathyroid hormone like hormone)
- PTPRU (protein tyrosine phosphatase receptor type U)
- RASSF1 (Ras association domain family member 1)
- RBX1 (ring-box 1)
- REG1A (regenerating family member 1 alpha)
- RNF139 (ring finger protein 139)
- S100A1 (S100 calcium binding protein A1)
- SDHB (succinate dehydrogenase complex iron sulfur subunit B)
- SDHC (succinate dehydrogenase complex subunit C)
- SETD2 (SET domain containing 2, histone lysine methyltransferase)
- SFPQ (splicing factor proline and glutamine rich)
- SFRP1 (secreted frizzled related protein 1)
- SLC25A3 (solute carrier family 25 member 3)
- SLC2A1 (solute carrier family 2 member 1)
- SLC2A4 (solute carrier family 2 member 4)
- SLC3A2 (solute carrier family 3 member 2)
- SLC7A5 (solute carrier family 7 member 5)
- SND1 (staphylococcal nuclease and tudor domain containing 1)
- SPARC (secreted protein acidic and cysteine rich)
- SPOP (speckle type BTB/POZ protein)
- STK11 (serine/threonine kinase 11)
- TEK (TEK receptor tyrosine kinase)
- TFE3 (transcription factor binding to IGHM enhancer 3)
- TGFA (transforming growth factor alpha)
- TGFBI (transforming growth factor beta induced)
- TICAM2 (TIR domain containing adaptor molecule 2)
- TMED7 (transmembrane p24 trafficking protein 7)
- TMED7-TICAM2 (TMED7-TICAM2 readthrough)
- TNFSF11 (TNF superfamily member 11)
- TRAF1 (TNF receptor associated factor 1)
- TRIM33 (tripartite motif containing 33)
- TSC1 (TSC complex subunit 1)
- TSC2 (TSC complex subunit 2)
- UNC5C (unc-5 netrin receptor C)
- VCAM1 (vascular cell adhesion molecule 1)
- VDR (vitamin D receptor)
- VEGFA (vascular endothelial growth factor A)
- VHL (von Hippel-Lindau tumor suppressor)
- VPS51 (VPS51 subunit of GARP complex)
- WNT7A (Wnt family member 7A)
- WWOX (WW domain containing oxidoreductase)
- XRCC1 (X-ray repair cross complementing 1)
- ZNRD2 (zinc ribbon domain containing 2)
